# PMC7256023 F1

Organism: Homo sapiens
Source: Enrichr library PFOCR Pathways 2023
Set type: genes read from a pathway figure of a published paper
Resource: https://pfocr.wikipathways.org/

Genes (15):
CDH1 CDH2 RHO SMAD2 SMAD3 SMAD4 SMAD7 SMURF2 SNAI1 SNAI2 TGFBR1 TWIST1 TWIST2 ZEB1 ZEB2

Study: PMC7256023
